Hepatolenticular Degeneration
Homo sapiens, Harmonizome dataset DisGeNET Gene-Disease Associations

Link: https://www.disgenet.org/browser/0/1/0/C0019202
Set type: disease
Association: gene-disease associations curated from genetic association studies
Measurement: genetic association by data aggregation from genome-wide association and other genetic association studies

Genes (142):
- A2M (alpha-2-macroglobulin)
- ABCB1 (ATP binding cassette subfamily B member 1)
- ACACA (acetyl-CoA carboxylase alpha)
- ACE (angiotensin I converting enzyme)
- AFM (afamin)
- AHCY (adenosylhomocysteinase)
- AHSA1 (activator of HSP90 ATPase activity 1)
- AIMP2 (aminoacyl tRNA synthetase complex interacting multifunctional protein 2)
- ALB (albumin)
- ALPP (alkaline phosphatase, placental)
- AMELX (amelogenin X-linked)
- ANKS1B (ankyrin repeat and sterile alpha motif domain containing 1B)
- ANXA5 (annexin A5)
- APOE (apolipoprotein E)
- ARSA (arylsulfatase A)
- ASMT (acetylserotonin O-methyltransferase)
- ASRGL1 (asparaginase and isoaspartyl peptidase 1)
- ATOX1 (antioxidant 1 copper chaperone)
- ATP7A (ATPase copper transporting alpha)
- ATP7B (ATPase copper transporting beta)
- ATRNL1 (attractin like 1)
- BDNF (brain derived neurotrophic factor)
- BEST1 (bestrophin 1)
- BHMT (betaine--homocysteine S-methyltransferase)
- BMS1 (BMS1 ribosome biogenesis factor)
- BRAF (B-Raf proto-oncogene, serine/threonine kinase)
- CALCR (calcitonin receptor)
- CAMK2A (calcium/calmodulin dependent protein kinase II alpha)
- CAT (catalase)
- CCL27 (C-C motif chemokine ligand 27)
- CCS (copper chaperone for superoxide dismutase)
- CFTR (CF transmembrane conductance regulator)
- CHMP2B (charged multivesicular body protein 2B)
- CLU (clusterin)
- COMMD1 (copper metabolism domain containing 1)
- CP (ceruloplasmin)
- CRK (CRK proto-oncogene, adaptor protein)
- CRP (C-reactive protein)
- CTNNB1 (catenin beta 1)
- CXCL8 (C-X-C motif chemokine ligand 8)
- CYP27B1 (cytochrome P450 family 27 subfamily B member 1)
- DBH (dopamine beta-hydroxylase)
- DDIT3 (DNA damage inducible transcript 3)
- DMD (dystrophin)
- DMRT1 (doublesex and mab-3 related transcription factor 1)
- DNAH8 (dynein axonemal heavy chain 8)
- DNAJC5 (DnaJ heat shock protein family (Hsp40) member C5)
- DRD2 (dopamine receptor D2)
- ESD (esterase D)
- FNDC3A (fibronectin type III domain containing 3A)
- FOXA1 (forkhead box A1)
- FOXA2 (forkhead box A2)
- FXN (frataxin)
- G6PD (glucose-6-phosphate dehydrogenase)
- GALNS (galactosamine (N-acetyl)-6-sulfatase)
- GAST (gastrin)
- GCH1 (GTP cyclohydrolase 1)
- GLUL (glutamate-ammonia ligase)
- GOLM1 (golgi membrane protein 1)
- GPT (glutamic--pyruvic transaminase)
- GPX1 (glutathione peroxidase 1)
- GRAP2 (GRB2 related adaptor protein 2)
- GRM5 (glutamate metabotropic receptor 5)
- GTF2A1L (general transcription factor IIA subunit 1 like)
- HAMP (hepcidin antimicrobial peptide)
- HFE (homeostatic iron regulator)
- HMGCR (3-hydroxy-3-methylglutaryl-CoA reductase)
- HNF4A (hepatocyte nuclear factor 4 alpha)
- IDO1 (indoleamine 2,3-dioxygenase 1)
- IL10 (interleukin 10)
- IL13 (interleukin 13)
- IL1A (interleukin 1 alpha)
- IL1B (interleukin 1 beta)
- IL1R1 (interleukin 1 receptor type 1)
- IL1RN (interleukin 1 receptor antagonist)
- IL2 (interleukin 2)
- IL23A (interleukin 23 subunit alpha)
- IL6 (interleukin 6)
- INO80 (INO80 complex ATPase subunit)
- KDR (kinase insert domain receptor)
- LOX (lysyl oxidase)
- LOXL2 (lysyl oxidase like 2)
- LTA (lymphotoxin alpha)
- MAPK1 (mitogen-activated protein kinase 1)
- MAPK14 (mitogen-activated protein kinase 14)
- MAPK8 (mitogen-activated protein kinase 8)
- MBD1 (methyl-CpG binding domain protein 1)
- MBD6 (methyl-CpG binding domain protein 6)
- MT1X (metallothionein 1X)
- MTF1 (metal regulatory transcription factor 1)
- MTHFR (methylenetetrahydrofolate reductase)
- NAT10 (N-acetyltransferase 10)
- NDUFAB1 (NADH:ubiquinone oxidoreductase subunit AB1)
- NDUFB7 (NADH:ubiquinone oxidoreductase subunit B7)
- OPA1 (OPA1 mitochondrial dynamin like GTPase)
- PAGR1 (PAXIP1 associated glutamate rich protein 1)
- PAH (phenylalanine hydroxylase)
- PANK2 (pantothenate kinase 2)
- PDCD10 (programmed cell death 10)
- PDLIM3 (PDZ and LIM domain 3)
- PNOC (prepronociceptin)
- PNPLA3 (patatin like domain 3, 1-acylglycerol-3-phosphate O-acyltransferase)
- POLDIP2 (DNA polymerase delta interacting protein 2)
- PPARG (peroxisome proliferator activated receptor gamma)
- PPP3CA (protein phosphatase 3 catalytic subunit alpha)
- PPP3CB (protein phosphatase 3 catalytic subunit beta)
- PRC1 (protein regulator of cytokinesis 1)
- PRNP (prion protein (Kanno blood group))
- PROP1 (PROP paired-like homeobox 1)
- RB1 (RB transcriptional corepressor 1)
- RNF19A (ring finger protein 19A, RBR E3 ubiquitin protein ligase)
- RXRA (retinoid X receptor alpha)
- SDHAF2 (succinate dehydrogenase complex assembly factor 2)
- SERPINA1 (serpin family A member 1)
- SERPINA3 (serpin family A member 3)
- SLC11A2 (solute carrier family 11 member 2)
- SLC17A5 (solute carrier family 17 member 5)
- SLC31A1 (solute carrier family 31 member 1)
- SLC31A2 (solute carrier family 31 member 2)
- SLC39A14 (solute carrier family 39 member 14)
- SLC39A8 (solute carrier family 39 member 8)
- SLPI (secretory leukocyte peptidase inhibitor)
- SMPD1 (sphingomyelin phosphodiesterase 1)
- SNCA (synuclein alpha)
- SOD2 (superoxide dismutase 2)
- SPG7 (SPG7 matrix AAA peptidase subunit, paraplegin)
- STON1 (stonin 1)
- STON1-GTF2A1L (STON1-GTF2A1L readthrough)
- TBC1D9 (TBC1 domain family member 9)
- THRB (thyroid hormone receptor beta)
- TIMP1 (TIMP metallopeptidase inhibitor 1)
- TNF (tumor necrosis factor)
- TP53 (tumor protein p53)
- TXN (thioredoxin)
- TYR (tyrosinase)
- VCAM1 (vascular cell adhesion molecule 1)
- VEGFA (vascular endothelial growth factor A)
- VMA22 (vacuolar ATPase assembly factor VMA22)
- XIAP (X-linked inhibitor of apoptosis)
- XPR1 (xenotropic and polytropic retrovirus receptor 1)
- XRCC5 (X-ray repair cross complementing 5)
- ZDHHC2 (zDHHC palmitoyltransferase 2)
